Compound: Tariquidar
Species: Homo sapiens
Database: DSigDB
Evidence: text mining of abstracts

Genes named with it (2):
- ABCG2 (ATP binding cassette subfamily G member 2 (JR blood group)): PMID 20181488, 22828996, 23305710, 23374872, 23833270, 20621487
- CDT1 (chromatin licensing and DNA replication factor 1): PMID 23146816, 20010957, 20010957, 22166851, 22828996, 22828996
